# PMC6481333 F10

Organism: Homo sapiens
Source: Enrichr library PFOCR Pathways 2023
Set type: genes read from a pathway figure of a published paper
Resource: https://pfocr.wikipathways.org/

Genes (15):
BUB3 CDC20 CDC6 CDK2 CDK7 E2F1 E2F4 MDM2 PCNA RAD21 SKP2 SMAD2 SMAD3 SMAD4 SMC3

Study: PMC6481333
